Organism: Homo sapiens
Source: miEAA, miRWalk GO mature

microRNAs (27):
- hsa-miR-331-3p
- hsa-miR-148b-3p
- hsa-miR-193b-3p
- hsa-miR-26b-5p
- hsa-miR-615-3p
- hsa-miR-16-5p
- hsa-miR-34a-5p
- hsa-miR-1-3p
- hsa-miR-155-5p
- hsa-miR-7-5p
- hsa-miR-122-5p
- hsa-miR-124-3p
- hsa-miR-153-3p
- hsa-miR-10a-5p
- hsa-miR-378a-3p
- hsa-miR-9-5p
- hsa-miR-106b-5p
- hsa-miR-32-5p
- hsa-miR-744-5p
- hsa-miR-1226-3p
- hsa-miR-335-5p
- hsa-miR-221-3p
- hsa-miR-320a-3p
- hsa-miR-214-3p
- hsa-miR-532-3p
- hsa-miR-30a-5p
- hsa-miR-200a-3p

microRNA set: GO0050808 synapse organization
